Disease: Hearing Loss, Extreme
Species: Homo sapiens
Database: DisGeNET, curated associations
UMLS: C0086395
Class: Sign or Symptom

Associated genes (20):
- JAG1 (jagged canonical Notch ligand 1): score 0.30; CTD; 1 papers
- AK2 (adenylate kinase 2): score 0.30; CTD; 1 papers
- BDNF (brain derived neurotrophic factor): score 0.30; CTD; 2 papers
- CACNA1D (calcium voltage-gated channel subunit alpha1 D): score 0.30; CTD; 1 papers
- GJB2 (gap junction protein beta 2): score 0.30; CTD; 1 papers
- GJB3 (gap junction protein beta 3): score 0.30; CTD; 1 papers
- SMAD4 (SMAD family member 4): score 0.30; CTD; 1 papers
- MITF (melanocyte inducing transcription factor): score 0.30; CTD; 1 papers
- NR4A2 (nuclear receptor subfamily 4 group A member 2): score 0.30; CTD; 4 papers
- PAX3 (paired box 3): score 0.30; CTD; 1 papers
- POLD1 (DNA polymerase delta 1, catalytic subunit): score 0.30; CTD; 1 papers
- CDC14A (cell division cycle 14A): score 0.30; CTD; 1 papers
- OTOF (otoferlin): score 0.30; CTD; 1 papers
- CLDN14 (claudin 14): score 0.30; CTD; 1 papers
- PCDH15 (protocadherin related 15): score 0.30; CTD; 1 papers
- ESPN (espin): score 0.30; CTD; 2 papers
- SERAC1 (serine active site containing 1): score 0.30; CTD; 1 papers
- TMTC2 (transmembrane O-mannosyltransferase targeting cadherins 2): score 0.30; CTD; 1 papers
- SLC26A5 (solute carrier family 26 member 5): score 0.30; CTD; 1 papers
- PJVK (pejvakin): score 0.30; CTD; 1 papers
